Organism: Xenopus laevis
Source: Gene Ontology annotations
Aspect: molecular function
Further genes annotated only to more specific terms: 2374
Evidence codes: IEA electronic annotation

Genes annotated directly: enables, IEA (4):
jmjd4.L, oga.S, oga.L, pdia4.L

GO term: catalytic activity, acting on a protein
Catalytic activity that acts to modify a protein.
Identifier: GO:0140096
Parent terms: is a catalytic activity
Child terms with annotated genes: peptidyl-prolyl cis-trans isomerase activity (48); protein disulfide isomerase activity (16); protein-glutamine gamma-glutamyltransferase activity (9); ADP-ribosylarginine-[protein] hydrolase activity (3); arginyl-tRNA--protein transferase activity (2); biotin--[biotin carboxyl-carrier protein] ligase activity (1); dihydrolipoyllysine-residue succinyltransferase activity (2); dolichyl-phosphate-mannose-protein mannosyltransferase activity (8); holocytochrome-c synthase activity (2); peptidylamidoglycolate lyase activity (2); polypeptide N-acetylgalactosaminyltransferase activity (16); protein kinase activity (695); protein-lysine 6-oxidase activity (8); phosphoprotein phosphatase activity (183); dihydrolipoyllysine-residue acetyltransferase activity (3); tubulin-tyrosine ligase activity (1); peptide-methionine (S)-S-oxide reductase activity (2); peptidase activity (625); protein methyltransferase activity (94); protein prenyltransferase activity (11); palmitoyl-(protein) hydrolase activity (20); procollagen-lysine 5-dioxygenase activity (5); protein-tyrosine sulfotransferase activity (4); microtubule severing ATPase activity (6); ubiquitin-like modifier activating enzyme activity (10); protein-disulfide reductase activity (19); glutaminyl-peptide cyclotransferase activity (2); deoxyhypusine monooxygenase activity (1); protein-cysteine S-acyltransferase activity (30); protein-phosphatidylethanolamide deconjugating activity (8); ubiquitin-like protein transferase activity (386); protein xylosyltransferase activity (4); peptidyl-proline dioxygenase activity (15); protein lysine deacetylase activity (20); peptide-methionine (R)-S-oxide reductase activity (3); lipoyl(octanoyl) transferase activity (1); peptidyl-cysteine S-nitrosylase activity (1); protein-malonyllysine demalonylase activity (2); peptidyl-histidine dioxygenase activity (2); protein deglycase activity (2); protein adenylylhydrolase activity (2); peptide-O-fucosyltransferase activity (6); protein-glucosylgalactosylhydroxylysine glucosidase activity (1); procollagen galactosyltransferase activity (3); protein-glutamine glutaminase activity (2); protein methylesterase activity (1); microtubule plus end polymerase activity (2); peptidyl-aspartic acid 3-dioxygenase activity (1); protein-glutamic acid ligase activity (2); protein-N-terminal glutamine amidohydrolase activity (1); peptidyl-lysine 5-dioxygenase activity (2); protein O-acetylglucosaminyltransferase activity (2); protein-ribulosamine 3-kinase activity (2); [protein]-3-O-(N-acetyl-D-glucosaminyl)-L-serine/L-threonine O-N-acetyl-alpha-D-glucosaminase activity (2); peptidyl-lysine 3-dioxygenase activity (1); catalytic activity, acting on a glycoprotein (25); protein N-acyltransferase activity (35); ADP-ribosylglutamate-[protein] hydrolase activity (1); protein demethylase activity (24); cholesterol-protein transferase activity (4)
